Sulfurihydrogenibium sp. YO3AOP1: curated Gene Ontology annotations
Source: UniProt-GOA
Evidence codes: ISS sequence or structural similarity

cytoplasm (cellular component, GO:0005737)
- pdxA (4-hydroxythreonine-4-phosphate dehydrogenase): located in, ISS

4-hydroxythreonine-4-phosphate dehydrogenase activity (molecular function, GO:0050570)
- pdxA: enables, ISS
